# negative regulation of CD4-positive, alpha-beta T cell differentiation (GO:0043371)

Organism: Homo sapiens
Source: miEAA, GO Annotations indirect mature

microRNAs (298):
hsa-miR-4295, hsa-miR-373-3p, hsa-miR-548x-3p, hsa-miR-548e-3p, hsa-miR-4727-3p, hsa-miR-624-3p, hsa-miR-125b-5p, hsa-miR-181a-5p, hsa-miR-6816-5p, hsa-miR-520h, hsa-miR-6809-5p, hsa-miR-5000-3p, hsa-miR-6807-5p, hsa-miR-4327, hsa-miR-20b-3p, hsa-miR-519d-3p, hsa-miR-4487, hsa-miR-4252, hsa-miR-8084, hsa-miR-302d-5p, hsa-miR-4793-5p, hsa-miR-548j-3p, hsa-miR-302b-5p, hsa-miR-526b-3p, hsa-miR-4497,
hsa-miR-612, hsa-miR-6805-5p, hsa-miR-219a-1-3p, hsa-miR-605-5p, hsa-miR-6791-5p, hsa-miR-3183, hsa-miR-519b-3p, hsa-miR-302c-3p, hsa-miR-1236-3p, hsa-miR-548f-3p, hsa-miR-141-5p, hsa-miR-6803-5p, hsa-miR-1179, hsa-miR-5189-5p, hsa-miR-5006-3p, hsa-miR-6791-3p, hsa-miR-320a-3p, hsa-miR-4292, hsa-miR-92a-3p, hsa-miR-5193, hsa-miR-6887-5p, hsa-miR-544b, hsa-miR-1237-5p, hsa-miR-4762-5p, hsa-miR-9-5p,
hsa-miR-513a-5p, hsa-miR-1281, hsa-miR-615-5p, hsa-miR-6721-5p, hsa-miR-877-3p, hsa-miR-557, hsa-miR-3196, hsa-miR-5692a, hsa-miR-7107-3p, hsa-let-7b-5p, hsa-miR-130a-3p, hsa-miR-302d-3p, hsa-miR-1200, hsa-miR-548ah-3p, hsa-miR-891b, hsa-miR-4645-5p, hsa-miR-4778-3p, hsa-miR-6506-5p, hsa-miR-106b-5p, hsa-miR-642a-5p, hsa-miR-4682, hsa-miR-4284, hsa-miR-3152-3p, hsa-miR-21-5p, hsa-miR-548ar-3p,
hsa-miR-7154-3p, hsa-miR-571, hsa-miR-7152-5p, hsa-miR-6881-3p, hsa-miR-1183, hsa-miR-302a-3p, hsa-miR-6769b-3p, hsa-miR-106a-3p, hsa-miR-3160-3p, hsa-miR-302b-3p, hsa-miR-4789-3p, hsa-miR-3180, hsa-miR-3180-3p, hsa-miR-642b-3p, hsa-miR-3187-5p, hsa-miR-4488, hsa-miR-30a-5p, hsa-miR-6790-3p, hsa-miR-507, hsa-miR-324-3p, hsa-miR-6890-3p, hsa-miR-615-3p, hsa-miR-374c-3p, hsa-miR-548ai, hsa-miR-221-3p,
hsa-miR-145-5p, hsa-miR-4691-5p, hsa-miR-372-3p, hsa-miR-512-3p, hsa-miR-939-3p, hsa-miR-215-5p, hsa-miR-4723-5p, hsa-miR-191-3p, hsa-miR-5196-3p, hsa-miR-6778-3p, hsa-miR-1285-3p, hsa-miR-675-5p, hsa-miR-448, hsa-miR-365a-3p, hsa-miR-520a-3p, hsa-miR-144-5p, hsa-miR-7111-3p, hsa-miR-4436a, hsa-miR-1911-3p, hsa-miR-4638-5p, hsa-miR-637, hsa-miR-3177-5p, hsa-miR-670-3p, hsa-miR-193b-3p, hsa-miR-93-5p,
hsa-miR-4697-5p, hsa-miR-218-5p, hsa-miR-4802-5p, hsa-miR-27b-3p, hsa-miR-6821-3p, hsa-miR-6894-5p, hsa-miR-4757-5p, hsa-miR-548a-3p, hsa-miR-6727-3p, hsa-miR-22-3p, hsa-miR-6891-3p, hsa-miR-6829-3p, hsa-miR-4639-5p, hsa-miR-6835-5p, hsa-miR-212-5p, hsa-miR-130b-3p, hsa-miR-548aq-3p, hsa-miR-6860, hsa-miR-423-5p, hsa-miR-3137, hsa-let-7g-5p, hsa-miR-4723-3p, hsa-miR-100-3p, hsa-miR-520g-3p, hsa-miR-4275,
hsa-miR-18a-5p, hsa-miR-6751-5p, hsa-miR-548u, hsa-miR-8072, hsa-miR-3175, hsa-miR-26b-5p, hsa-miR-4742-5p, hsa-miR-6870-3p, hsa-miR-122-3p, hsa-miR-7161-5p, hsa-miR-3677-5p, hsa-miR-17-5p, hsa-miR-6741-3p, hsa-miR-106a-5p, hsa-miR-6752-5p, hsa-miR-548ah-5p, hsa-miR-558, hsa-miR-3609, hsa-miR-4324, hsa-miR-4467, hsa-miR-548aj-3p, hsa-miR-181b-5p, hsa-miR-6868-3p, hsa-miR-4707-3p, hsa-miR-4798-5p,
hsa-miR-4308, hsa-miR-328-3p, hsa-miR-6798-5p, hsa-miR-652-3p, hsa-miR-548av-3p, hsa-miR-660-3p, hsa-miR-1307-3p, hsa-miR-7110-5p, hsa-miR-4424, hsa-miR-1248, hsa-miR-301a-3p, hsa-let-7g-3p, hsa-miR-3174, hsa-miR-128-3p, hsa-miR-4744, hsa-miR-8085, hsa-miR-148b-3p, hsa-miR-642a-3p, hsa-miR-302e, hsa-miR-6515-3p, hsa-miR-548az-3p, hsa-miR-520b-3p, hsa-miR-6795-5p, hsa-miR-377-3p, hsa-miR-495-3p,
hsa-miR-4460, hsa-miR-142-3p, hsa-let-7e-5p, hsa-miR-5589-5p, hsa-miR-155-5p, hsa-miR-5011-3p, hsa-miR-3960, hsa-miR-8485, hsa-miR-365b-3p, hsa-miR-4509, hsa-miR-186-3p, hsa-miR-452-3p, hsa-miR-7157-5p, hsa-miR-4668-5p, hsa-miR-4699-3p, hsa-miR-551b-5p, hsa-miR-648, hsa-miR-548ae-3p, hsa-miR-181d-5p, hsa-miR-4772-3p, hsa-miR-570-5p, hsa-miR-34a-5p, hsa-miR-216a-3p, hsa-miR-7111-5p, hsa-miR-619-5p,
hsa-let-7a-2-3p, hsa-miR-2115-3p, hsa-miR-200a-3p, hsa-miR-6744-3p, hsa-miR-4673, hsa-miR-20a-5p, hsa-miR-519c-3p, hsa-miR-548ba, hsa-miR-100-5p, hsa-miR-4755-5p, hsa-miR-4733-3p, hsa-miR-4433b-3p, hsa-miR-520c-3p, hsa-miR-6853-5p, hsa-miR-6878-3p, hsa-miR-193a-3p, hsa-miR-4731-5p, hsa-miR-3680-3p, hsa-miR-765, hsa-miR-4310, hsa-miR-4796-3p, hsa-miR-6072, hsa-miR-133a-5p, hsa-miR-375-3p, hsa-miR-3681-3p,
hsa-miR-6885-3p, hsa-miR-335-3p, hsa-miR-4667-3p, hsa-miR-3180-5p, hsa-miR-6792-3p, hsa-miR-766-5p, hsa-miR-6842-5p, hsa-miR-450b-5p, hsa-miR-548am-3p, hsa-miR-1266-3p, hsa-miR-4530, hsa-miR-150-5p, hsa-miR-1470, hsa-miR-520d-3p, hsa-miR-1913, hsa-miR-5582-3p, hsa-miR-4485-5p, hsa-miR-532-5p, hsa-miR-5698, hsa-miR-1237-3p, hsa-miR-378a-3p, hsa-miR-6731-5p, hsa-miR-153-3p, hsa-miR-20b-5p, hsa-miR-520e-3p,
hsa-miR-1976, hsa-miR-1247-3p, hsa-miR-6749-3p, hsa-miR-4446-5p, hsa-miR-5089-5p, hsa-miR-18a-3p, hsa-miR-27a-3p, hsa-miR-548ag, hsa-miR-922, hsa-miR-4722-3p, hsa-miR-6870-5p, hsa-miR-6753-3p, hsa-miR-101-3p, hsa-miR-519a-3p, hsa-miR-595, hsa-miR-6747-3p, hsa-miR-129-5p, hsa-miR-148a-3p, hsa-miR-6753-5p, hsa-miR-4490, hsa-miR-205-5p, hsa-miR-3160-5p, hsa-miR-1304-3p
